Organism: Xenopus tropicalis
Source: Alliance of Genome Resources disease annotations
Evidence codes: IEA electronic annotation

Associated genes (1):
- flnb (filamin B): implicated via orthology, IEA based on FLNB (Hsa)

Disease: Larsen syndrome
A syndrome that is characterized by autosomal dominant inheritance of large-joint dislocations and characteristic craniofacial abnormalities.
Identifier: DOID:14764
Synonyms: dominant Larsen syndrome; Larsen syndrome, autosomal dominant; Larsen syndrome, dominant type; LRS
Parent terms: is a autosomal dominant disease; is a cleft palate; is a Joint Dislocations; is a Larsen Syndromes; is a Tooth Abnormalities; is a cleft lip
